GO term: interleukin-6-mediated signaling pathway
Species: Homo sapiens
Database: Gene Ontology annotations
Description: The series of molecular signals initiated by interleukin-6 binding to a receptor on the surface of a target cell, and ending with the regulation of a downstream cellular process, e.g. transcription.
Identifier: GO:0070102
Synonyms: interleukin-6-mediated signalling pathway
Parent terms: is a cytokine-mediated signaling pathway; part of cellular response to interleukin-6
Aspect: biological process
Evidence codes: IBA biological aspect of ancestor; IDA direct assay; IEA electronic annotation; IMP mutant phenotype; ISS sequence or structural similarity; NAS non-traceable author statement; TAS traceable author statement

Genes annotated directly (15):
- CEBPA (CCAAT enhancer binding protein alpha): involved in, IDA PMID:24429361
- CTR9 (CTR9 component of Paf1/RNA polymerase II complex): involved in, ISS; IEA
- FER (FER tyrosine kinase): involved in, IMP PMID:19147545
- IL6 (interleukin 6): involved in, IDA (occurs in osteoblast; has input IL6) PMID:11884403; IDA PMID:12552091; IDA PMID:12829785; IDA (occurs in liver) PMID:16946298; 10 more
- IL6R (interleukin 6 receptor): involved in, IDA (occurs in osteoblast; has input IL6) PMID:11884403; IMP PMID:12643274; IDA PMID:12829785; IDA PMID:31101051; 5 more
- IL6ST (interleukin 6 cytokine family signal transducer): involved in, IDA (occurs in osteoblast; has input IL6) PMID:11884403; IMP PMID:12643274; IDA PMID:12829785; IMP PMID:2261637; 7 more
- JAK1 (Janus kinase 1): involved in, IDA PMID:8272873; TAS
- JAK2 (Janus kinase 2): involved in, TAS
- SMAD4 (SMAD family member 4): involved in, ISS; IEA
- SOCS3 (suppressor of cytokine signaling 3): involved in, ISS PMID:12754505
- SPI1 (Spi-1 proto-oncogene): involved in, IDA PMID:24429361
- SRC (SRC proto-oncogene, non-receptor tyrosine kinase): involved in, IDA PMID:25731159; IEA
- ST18 (ST18 C2H2C-type zinc finger transcription factor): involved in, IMP PMID:18676404
- STAT3 (signal transducer and activator of transcription 3): involved in, IDA PMID:12359225; IDA PMID:12552091; IDA PMID:16285960; IMP PMID:16835372; 4 more
- YAP1 (Yes1 associated transcriptional regulator): involved in, IEA

Complexes and other annotated entities (4):
- Interleukin-6-mIL6R-mIL6ST receptor-ligand classical signalling complex: involved in, IDA PMID:31101051
- Interleukin-6 sIL6R-mIL6ST receptor-ligand trans-signalling complex: involved in, IDA PMID:31101051
- Interleukin-6 sIL6R-sIL6ST buffering receptor-ligand complex: involved in, NAS PMID:37069261
- Membrane bound interleukin-6 mIL6R receptor-ligand cluster-signalling complex: involved in, IDA PMID:31101051
